Organism: Rattus norvegicus
Source: Gene Ontology annotations
Aspect: molecular function
Evidence codes: IEA electronic annotation; ISO sequence orthology

Genes annotated directly (1):
- Man2b2 (mannosidase, alpha, class 2B, member 2): enables, IEA; ISO

GO term: mannan endo-1,6-alpha-mannosidase activity
Catalysis of the random hydrolysis of (1->6)-alpha-D-mannosidic linkages in unbranched (1->6)-mannans.
Identifier: GO:0008496
Synonyms: endo-alpha-D-mannosidase activity
Parent terms: is a alpha-mannosidase activity
